Organism: Mus musculus
Source: miEAA, GO Annotations indirect mature

microRNAs (1):
mmu-miR-124-3p

microRNA set: dCMP catabolic process (GO:0006249)
